# gland morphogenesis

Organism: Canis lupus familiaris
Source: Gene Ontology annotations
Aspect: biological process
Evidence codes: IEA electronic annotation

The process in which the anatomical structures of a gland are generated and organized.

Genes annotated directly (1):
- NHERF1 (NHERF family PDZ scaffold protein 1): involved in, IEA

Further genes annotated to more specific terms (8):
SOX9, ELF3, TGFB1, TGFB3, CRIP1, EPHA2, TGFB2, PERP

Identifier: GO:0022612
Parent terms: is a animal organ morphogenesis; part of gland development
Child terms with annotated genes: salivary gland morphogenesis (3); mammary gland morphogenesis (3); prostate gland morphogenesis (2)
